GO term: SWI/SNF complex
Species: Bos taurus
Database: Gene Ontology annotations
Description: A SWI/SNF-type complex that contains 8 to 14 proteins, including both conserved (core) and nonconserved components; contains the ATPase product of the yeast SNF2 or mammalian SMARCA4/BAF190A/BRG1 gene, or an ortholog thereof.
Identifier: GO:0016514
Synonyms: SWI-SNF complex
Parent terms: is a SWI/SNF superfamily-type complex
Aspect: cellular component
Evidence codes: IBA biological aspect of ancestor; IEA electronic annotation

Genes annotated directly (3):
- ARID1A (AT-rich interaction domain 1A): part of, IEA; IBA
- ARID1B (AT-rich interaction domain 1B): part of, IEA; IBA
- SMARCD2 (SWI/SNF related, matrix associated, actin dependent regulator of chromatin, subfamily d, member 2): part of, IEA; IBA

Genes annotated directly: part of, IEA (13):
ACTL6A, BCL11A, BCL11B, BCL7A, BCL7B, BCL7C, BICRA, SMARCA2, SMARCA4, SMARCB1, SMARCC2, SMARCD3, SS18

Genes annotated directly: part of, IBA; IEA (4):
BICRAL, SMARCC1, ACTL6B, SMARCD1
